Organism: Mus musculus
Source: Rat Genome Database disease ontology annotations
Evidence codes: IAGP association of genotype and phenotype; IMP mutant phenotype; ISO sequence orthology

Genes annotated directly (3):
- F8 (coagulation factor VIII): ISO from ClinVar PMID:10519986
- F9 (coagulation factor IX): IAGP from MouseDO; IMP PMID:9354664; ISO from OMIM; 5 more | treatment, ISO PMID:20351275; ISO PMID:21122306
- F2 (coagulation factor II): treatment, ISO PMID:26635073

Disease: hemophilia B
A hemophilia that has material basis in Factor IX deficiency, which makes coagulation much more prolonged. The disease is inherited as an X-linked recessive trait.
Identifier: DOID:12259
Synonyms: Christmas disease; congenital factor IX deficiency; congenital factor IX disorder; F9 deficiencies; F9 Deficiency; factor IX deficiencies
Parent terms: is a hemophilia; is a X-linked recessive disease; is a hemorrhagic disease; is a Inherited Blood Coagulation Disease; is a Coagulation Protein Disorders
